GeneRIF Biological Term Annotations
Organism: Homo sapiens
Source: Harmonizome
Statements describing functions of genes distilled from biomedical publications

pba: KCNE1, KCNQ1
p2y4: P2RY1, P2RY2, P2RY4
p65p65: NFKB1, RELA
pap7: ACBD3, SLC11A2
limd1: EGLN1, HIF1A, LIMD1, RB1, SPI1, VHL
  LIM domains containing 1.  (NCBI Entrez Gene Database, 8994)
mir551a: MIR495, MIR551A, PTP4A3
diphenyleneiodonium: CCL2, NOX1, TP53, TRPA1
t35: MLF1, NPM1
willi: GHRL, SNRPN, SNURF
mechanoreceptor: ATOH1, PECAM1, POU4F3, PTK2
set2: JAK2, SETD2, SUPT16H
anthropometry: BDNF, GH1
  Anthropometry is a measurement of the size, weight, and proportions of the human or other primate body. (Experimental Factor Ontology, EFO_0004302)
pebp4: MIR34A, PEBP4, PGR
  phosphatidylethanolamine-binding protein 4. The phosphatidylethanolamine (PE)-binding proteins, including PEBP4, are an evolutionarily conserved family of proteins with pivotal biologic functions, such as lipid binding and inhibition of serine proteases (Wang et al., 2004 [PubMed 15302887]).[supplied by OMIM, Dec 2008] (NCBI Entrez Gene Database, 157310)
malocclusion: ACTN3, BRCA1, DUSP6
sik2: SIK2, SIK3, STK11, VCP
  salt-inducible kinase 2.  (NCBI Entrez Gene Database, 23235)
tris: TICAM1, TLR3
mn1erg: BAALC, ERG, MECOM, MN1
ragulator: LAMTOR4, LAMTOR5
supraventricular: NPPC, NUCB2, TNNI3
ssea1: BMP4, FUT4, FZD9, NANOG, POU5F1
moors: F2, F5, MTHFR
sh3a: ITSN1, SH3PXD2A, SORBS1, SOS1, VCL
cx37: GJA1, GJA4, GJA5, GJC1, GJD4, NOS3
mir50003p: MIR5000, MIR5009, MIR552
somatotrophinomas: SSTR4, SSTR5
nua4: INS, KAT5
pylorus: GAST, IHH, SST
gentamicin: ARSB, CALR, CFTR, LRP2
digits: AR, DRD4, SLC6A4
abh2: ALKBH2, ALKBH3
